sphingolipid catabolic process
Homo sapiens, miEAA, miRPathDB GO Biological process mature

microRNAs (1):
hsa-miR-199a-3p
